cellular response to unfolded protein (GO:0034620)
Homo sapiens, miEAA, GO Annotations indirect mature

microRNAs (398):
hsa-let-7a-2-3p, hsa-let-7a-5p, hsa-let-7b-5p, hsa-let-7c-5p, hsa-let-7g-3p, hsa-miR-1-3p, hsa-miR-103a-3p, hsa-miR-106b-5p, hsa-miR-107, hsa-miR-1184, hsa-miR-1197, hsa-miR-122-5p, hsa-miR-1226-3p, hsa-miR-1227-3p, hsa-miR-1229-5p, hsa-miR-1237-3p, hsa-miR-1245b-3p, hsa-miR-1248, hsa-miR-1252-3p, hsa-miR-1257, hsa-miR-125a-5p, hsa-miR-125b-5p, hsa-miR-1272, hsa-miR-1273h-5p, hsa-miR-128-3p,
hsa-miR-1291, hsa-miR-1293, hsa-miR-1296-3p, hsa-miR-1303, hsa-miR-1304-5p, hsa-miR-1307-3p, hsa-miR-1324, hsa-miR-1343-5p, hsa-miR-140-3p, hsa-miR-140-5p, hsa-miR-142-3p, hsa-miR-143-3p, hsa-miR-143-5p, hsa-miR-144-3p, hsa-miR-1468-3p, hsa-miR-146a-5p, hsa-miR-148a-3p, hsa-miR-148b-3p, hsa-miR-155-5p, hsa-miR-15a-5p, hsa-miR-15b-5p, hsa-miR-16-5p, hsa-miR-17-3p, hsa-miR-17-5p, hsa-miR-181a-5p,
hsa-miR-1827, hsa-miR-186-5p, hsa-miR-188-3p, hsa-miR-18a-3p, hsa-miR-1914-3p, hsa-miR-192-3p, hsa-miR-193b-5p, hsa-miR-194-3p, hsa-miR-195-5p, hsa-miR-197-5p, hsa-miR-199a-5p, hsa-miR-19a-3p, hsa-miR-19b-3p, hsa-miR-203b-5p, hsa-miR-20a-5p, hsa-miR-20b-3p, hsa-miR-20b-5p, hsa-miR-21-5p, hsa-miR-210-3p, hsa-miR-2110, hsa-miR-214-3p, hsa-miR-215-3p, hsa-miR-216a-3p, hsa-miR-218-5p, hsa-miR-219b-3p,
hsa-miR-221-3p, hsa-miR-221-5p, hsa-miR-222-3p, hsa-miR-223-5p, hsa-miR-2276-5p, hsa-miR-2467-5p, hsa-miR-25-3p, hsa-miR-26b-5p, hsa-miR-27a-3p, hsa-miR-27b-3p, hsa-miR-298, hsa-miR-29a-3p, hsa-miR-29b-3p, hsa-miR-29c-3p, hsa-miR-302a-5p, hsa-miR-302f, hsa-miR-3064-3p, hsa-miR-30a-5p, hsa-miR-30b-3p, hsa-miR-30c-1-3p, hsa-miR-30c-2-3p, hsa-miR-3121-3p, hsa-miR-3132, hsa-miR-3135b, hsa-miR-3144-5p,
hsa-miR-3145-5p, hsa-miR-3150a-3p, hsa-miR-3150b-3p, hsa-miR-3153, hsa-miR-3160-3p, hsa-miR-3170, hsa-miR-3173-3p, hsa-miR-3175, hsa-miR-3184-5p, hsa-miR-3187-3p, hsa-miR-3188, hsa-miR-3190-3p, hsa-miR-3191-3p, hsa-miR-3194-3p, hsa-miR-3195, hsa-miR-3197, hsa-miR-32-5p, hsa-miR-3202, hsa-miR-326, hsa-miR-329-3p, hsa-miR-330-5p, hsa-miR-331-3p, hsa-miR-335-3p, hsa-miR-335-5p, hsa-miR-338-3p,
hsa-miR-33a-5p, hsa-miR-34a-5p, hsa-miR-3529-5p, hsa-miR-3606-5p, hsa-miR-361-3p, hsa-miR-3612, hsa-miR-362-3p, hsa-miR-3622a-3p, hsa-miR-3622b-3p, hsa-miR-363-3p, hsa-miR-363-5p, hsa-miR-3649, hsa-miR-3652, hsa-miR-365a-3p, hsa-miR-3660, hsa-miR-3667-3p, hsa-miR-367-3p, hsa-miR-3679-3p, hsa-miR-3681-3p, hsa-miR-3689a-3p, hsa-miR-3689b-3p, hsa-miR-3689c, hsa-miR-3689d, hsa-miR-375-3p, hsa-miR-378j,
hsa-miR-379-5p, hsa-miR-3907, hsa-miR-3929, hsa-miR-3940-5p, hsa-miR-3973, hsa-miR-3975, hsa-miR-412-3p, hsa-miR-423-5p, hsa-miR-424-5p, hsa-miR-4257, hsa-miR-4269, hsa-miR-4279, hsa-miR-4293, hsa-miR-4300, hsa-miR-4308, hsa-miR-4310, hsa-miR-4424, hsa-miR-4425, hsa-miR-4428, hsa-miR-4430, hsa-miR-4433a-5p, hsa-miR-4435, hsa-miR-4438, hsa-miR-4450, hsa-miR-4451,
hsa-miR-4460, hsa-miR-4478, hsa-miR-4483, hsa-miR-4487, hsa-miR-4491, hsa-miR-4506, hsa-miR-4507, hsa-miR-450a-1-3p, hsa-miR-450a-2-3p, hsa-miR-451b, hsa-miR-4526, hsa-miR-4528, hsa-miR-4533, hsa-miR-4536-5p, hsa-miR-4539, hsa-miR-4638-5p, hsa-miR-4645-3p, hsa-miR-4645-5p, hsa-miR-4649-3p, hsa-miR-4650-3p, hsa-miR-4651, hsa-miR-4652-5p, hsa-miR-4657, hsa-miR-4665-3p, hsa-miR-4667-3p,
hsa-miR-4667-5p, hsa-miR-4668-5p, hsa-miR-4673, hsa-miR-4680-5p, hsa-miR-4682, hsa-miR-4687-3p, hsa-miR-4695-5p, hsa-miR-4700-3p, hsa-miR-4700-5p, hsa-miR-4701-5p, hsa-miR-4710, hsa-miR-4722-3p, hsa-miR-4722-5p, hsa-miR-4729, hsa-miR-4733-3p, hsa-miR-4735-5p, hsa-miR-4755-3p, hsa-miR-4764-3p, hsa-miR-4768-3p, hsa-miR-4784, hsa-miR-4790-3p, hsa-miR-4796-3p, hsa-miR-483-5p, hsa-miR-484, hsa-miR-485-5p,
hsa-miR-490-3p, hsa-miR-496, hsa-miR-497-5p, hsa-miR-500b-3p, hsa-miR-504-3p, hsa-miR-504-5p, hsa-miR-5089-5p, hsa-miR-5093, hsa-miR-511-5p, hsa-miR-513a-5p, hsa-miR-5186, hsa-miR-5192, hsa-miR-5193, hsa-miR-5194, hsa-miR-519d-3p, hsa-miR-532-5p, hsa-miR-543, hsa-miR-548a-5p, hsa-miR-548ab, hsa-miR-548ad-5p, hsa-miR-548ae-3p, hsa-miR-548ae-5p, hsa-miR-548ah-3p, hsa-miR-548aj-3p, hsa-miR-548aj-5p,
hsa-miR-548ak, hsa-miR-548am-3p, hsa-miR-548am-5p, hsa-miR-548ap-5p, hsa-miR-548aq-3p, hsa-miR-548aq-5p, hsa-miR-548ar-5p, hsa-miR-548as-5p, hsa-miR-548au-5p, hsa-miR-548aw, hsa-miR-548ay-5p, hsa-miR-548b-5p, hsa-miR-548bb-5p, hsa-miR-548c-5p, hsa-miR-548d-5p, hsa-miR-548e-5p, hsa-miR-548f-5p, hsa-miR-548g-5p, hsa-miR-548h-5p, hsa-miR-548i, hsa-miR-548j-3p, hsa-miR-548j-5p, hsa-miR-548o-5p, hsa-miR-548s, hsa-miR-548w,
hsa-miR-548x-3p, hsa-miR-548x-5p, hsa-miR-548y, hsa-miR-551b-5p, hsa-miR-558, hsa-miR-5582-5p, hsa-miR-5588-3p, hsa-miR-559, hsa-miR-5591-5p, hsa-miR-5691, hsa-miR-5696, hsa-miR-5698, hsa-miR-588, hsa-miR-589-3p, hsa-miR-595, hsa-miR-6073, hsa-miR-6075, hsa-miR-6079, hsa-miR-608, hsa-miR-6090, hsa-miR-6134, hsa-miR-637, hsa-miR-649, hsa-miR-6499-3p, hsa-miR-650,
hsa-miR-6504-3p, hsa-miR-6508-5p, hsa-miR-651-3p, hsa-miR-656-3p, hsa-miR-665, hsa-miR-671-5p, hsa-miR-6715b-5p, hsa-miR-6718-5p, hsa-miR-6726-5p, hsa-miR-6727-3p, hsa-miR-6731-5p, hsa-miR-6732-5p, hsa-miR-6733-5p, hsa-miR-6734-3p, hsa-miR-6734-5p, hsa-miR-6735-3p, hsa-miR-6738-5p, hsa-miR-6739-5p, hsa-miR-6740-3p, hsa-miR-6741-3p, hsa-miR-6742-5p, hsa-miR-6745, hsa-miR-6746-5p, hsa-miR-6748-5p, hsa-miR-6749-3p,
hsa-miR-6750-3p, hsa-miR-6752-5p, hsa-miR-6754-3p, hsa-miR-6756-5p, hsa-miR-6757-3p, hsa-miR-6763-5p, hsa-miR-6765-3p, hsa-miR-6765-5p, hsa-miR-6766-5p, hsa-miR-6769a-5p, hsa-miR-6769b-5p, hsa-miR-6771-5p, hsa-miR-6773-3p, hsa-miR-6779-5p, hsa-miR-6780a-5p, hsa-miR-6782-5p, hsa-miR-6787-3p, hsa-miR-6788-5p, hsa-miR-6804-3p, hsa-miR-6805-3p, hsa-miR-6808-5p, hsa-miR-6810-5p, hsa-miR-6825-5p, hsa-miR-6827-5p, hsa-miR-6828-5p,
hsa-miR-6832-5p, hsa-miR-6833-5p, hsa-miR-6837-3p, hsa-miR-6838-5p, hsa-miR-6839-5p, hsa-miR-6842-5p, hsa-miR-6847-5p, hsa-miR-6851-5p, hsa-miR-6855-5p, hsa-miR-6857-5p, hsa-miR-6868-3p, hsa-miR-6879-3p, hsa-miR-6880-5p, hsa-miR-6884-5p, hsa-miR-6887-3p, hsa-miR-6889-3p, hsa-miR-6891-5p, hsa-miR-6893-5p, hsa-miR-7-5p, hsa-miR-708-3p, hsa-miR-7110-5p, hsa-miR-7151-3p, hsa-miR-7155-5p, hsa-miR-7156-3p, hsa-miR-7157-5p,
hsa-miR-7158-3p, hsa-miR-7160-5p, hsa-miR-766-3p, hsa-miR-7844-5p, hsa-miR-7847-3p, hsa-miR-8065, hsa-miR-8066, hsa-miR-8067, hsa-miR-8073, hsa-miR-8077, hsa-miR-8085, hsa-miR-8089, hsa-miR-873-5p, hsa-miR-887-5p, hsa-miR-9-5p, hsa-miR-920, hsa-miR-92a-1-5p, hsa-miR-92a-3p, hsa-miR-92b-3p, hsa-miR-93-5p, hsa-miR-933, hsa-miR-939-5p, hsa-miR-940
